Organism: Drosophila melanogaster
Source: FlyEnrichr library GO Biological Process 2018
Set type: genes annotated to a Gene Ontology biological process

Genes (17):
- koi (klaroid)
- nudC (nudC)
- Apc2 (Adenomatous polyposis coli 2)
- DCTN4-p62 (Dynactin 4, p62 subunit)
- tacc (transforming acidic coiled-coil protein)
- Msp300 (Muscle-specific protein 300 kDa)
- AGO2 (Argonaute 2)
- asp (abnormal spindle)
- Khc (Kinesin heavy chain)
- Lis-1 (Lissencephaly-1)
- l(3)mbt (lethal (3) malignant brain tumor)
- ens (ensconsin)
- ssh (slingshot)
- msn (misshapen)
- Lam (Lamin)
- CG31251 (uncharacterized protein)
- klar (klarsicht)

Gene list: nuclear migration (GO:0007097)
